Organism: Mus musculus
Source: miEAA, miRTarBase mature

microRNAs (6):
mmu-let-7b-5p, mmu-miR-17-5p, mmu-miR-181a-5p, mmu-miR-301b-3p, mmu-miR-34b-5p, mmu-miR-425-5p

microRNA set: Cald1
